polycystic kidney disease 2
Homo sapiens, Alliance of Genome Resources disease annotations

A autosomal dominant polycystic kidney disease that has material basis in autosomal dominant inheritance of mutation in the PKD2 gene on chromosome 4q22.1.

Identifier: DOID:0110859
Synonyms: adult polycystic kidney disease type 2; adult polycystic kidney disease, type II; APKD2; PKD2; polycystic kidney disease, type 2; polycystic kidney, type 2 autosomal dominant disease
Parent terms: is a autosomal dominant polycystic kidney disease
Evidence codes: IAGP association of genotype and phenotype; IEA electronic annotation

Associated genes (3):
- PKD2 (polycystin 2, transient receptor potential cation channel): implicated via orthology, IEA based on Pkd2 (Dme), Pkd2 (Mmu) | implicated, IAGP
- PKD2L1 (polycystin 2 like 1, transient receptor potential cation channel): implicated via orthology, IEA based on Pkd2 (Dme)
- PKD2L2 (polycystin 2 like 2, transient receptor potential cation channel): implicated via orthology, IEA based on Pkd2 (Dme)
